Integrin alpha4-beta7 complex
Homo sapiens, Enrichr library Jensen COMPARTMENTS

Set type: proteins located in a subcellular compartment
Resource: http://compartments.jensenlab.org/

Genes (59):
- SELP (selectin P)
- CCR7 (C-C motif chemokine receptor 7)
- CNST (consortin, connexin sorting protein)
- CXCR5 (C-X-C motif chemokine receptor 5)
- TMEM201 (transmembrane protein 201)
- SERPINB1 (serpin family B member 1)
- CCR3 (C-C motif chemokine receptor 3)
- EDAR (ectodysplasin A receptor)
- CCL21 (C-C motif chemokine ligand 21)
- ADAM28 (ADAM metallopeptidase domain 28)
- CD79A (CD79a molecule)
- CD4 (CD4 molecule)
- SELL (selectin L)
- CCR9 (C-C motif chemokine receptor 9)
- PIGA (phosphatidylinositol glycan anchor biosynthesis class A)
- TNF (tumor necrosis factor)
- F5H8K0
- LGALS2 (galectin 2)
- CPQ (carboxypeptidase Q)
- SELE (selectin E)
- CXCR4 (C-X-C motif chemokine receptor 4)
- GPR17 (G protein-coupled receptor 17)
- OSGEP (O-sialoglycoprotein endopeptidase)
- NCAM1 (neural cell adhesion molecule 1)
- LAIR1 (leukocyte associated immunoglobulin like receptor 1)
- ICAM1 (intercellular adhesion molecule 1)
- JCHAIN (joining chain of multimeric IgA and IgM)
- CADM1 (cell adhesion molecule 1)
- ADAM7 (ADAM metallopeptidase domain 7)
- IGBP1 (immunoglobulin binding protein 1)
- ITIH4 (inter-alpha-trypsin inhibitor heavy chain 4)
- VCAM1 (vascular cell adhesion molecule 1)
- IL17F (interleukin 17F)
- PIGR (polymeric immunoglobulin receptor)
- KLRB1 (killer cell lectin like receptor B1)
- CD40LG (CD40 ligand)
- CCR2 (C-C motif chemokine receptor 2)
- NKX2-3 (NK2 homeobox 3)
- ACKR2 (atypical chemokine receptor 2)
- NTAN1 (N-terminal asparagine amidase)
- CCR5 (C-C motif chemokine receptor 5)
- ITGB7 (integrin subunit beta 7)
- SELPLG (selectin P ligand)
- RGS1 (regulator of G protein signaling 1)
- FUT7 (fucosyltransferase 7)
- CD8A (CD8 subunit alpha)
- ADAM33 (ADAM metallopeptidase domain 33)
- ITGAE (integrin subunit alpha E)
- CCL25 (C-C motif chemokine ligand 25)
- TK1 (thymidine kinase 1)
- CXCR3 (C-X-C motif chemokine receptor 3)
- SLCO1B3 (solute carrier organic anion transporter family member 1B3)
- CHST4 (carbohydrate sulfotransferase 4)
- CCL17 (C-C motif chemokine ligand 17)
- ITGA4 (integrin subunit alpha 4)
- MADCAM1 (mucosal vascular addressin cell adhesion molecule 1)
- CCL5 (C-C motif chemokine ligand 5)
- ICAM2 (intercellular adhesion molecule 2)
- HECA (HECA ribonucleoprotein granule regulator)
